# double-strand break repair via homologous recombination

Organism: Xenopus laevis
Source: Gene Ontology annotations
Aspect: biological process
Evidence codes: IEA electronic annotation; ISS sequence or structural similarity

The error-free repair of a double-strand break in DNA in which the broken DNA molecule is repaired using homologous sequences. A strand in the broken DNA searches for a homologous region in an intact chromosome to serve as the template for DNA synthesis. The restoration of two intact DNA molecules results in the exchange, reciprocal or nonreciprocal, of genetic material between the intact DNA molecule and the broken DNA molecule.

Genes annotated directly (2):
- mcm8.L (minichromosome maintenance 8 homologous recombination repair factor L homeolog): acts upstream of or within, ISS; IEA
- mcm9.L (minichromosome maintenance 9 homologous recombination repair factor L homeolog): acts upstream of or within, ISS; IEA

Genes annotated directly: acts upstream of or within, ISS (11):
ercc4.L, mbtd1.L, mre11.L, nabp2.L, nabp2.S, rnf138.S, rpa2.L, rpa2.S, samhd1.L, smc5.S, topbp1.L

Genes annotated directly: acts upstream of or within, IEA; ISS (4):
- sfr1.L (SWI5-dependent homologous recombination repair protein 1 L homeolog)
- rad51.L (RAD51 recombinase L homeolog)
- rad51.S (RAD51 recombinase S homeolog)
- nsmce2.L (NSE2 (MMS21) homolog, SMC5-SMC6 complex SUMO ligasee L homeolog)

Genes annotated directly: acts upstream of or within, IEA (7):
mms22l.L zfyve26.L atm.L brca2.L mus81.L rad52.S palb2.L

Identifier: GO:0000724
Synonyms: HDR; homologous recombinational repair; homology-directed repair; HRR; Rad51-dependent recombinational repair; Rhp51-dependent recombinational repair
Parent terms: is a recombinational repair; is a double-strand break repair
Child terms with annotated genes: double-strand break repair via break-induced replication (1); double-strand break repair via synthesis-dependent strand annealing (1)
